Organism: Arabidopsis thaliana
Source: Gene Ontology annotations
Aspect: biological process
Evidence codes: IBA biological aspect of ancestor

Genes annotated directly (2):
- AT4G18930: involved in, IBA
- AT4G18940: involved in, IBA

Further genes annotated to more specific terms (6):
- AT1G47370 (Toll-Interleukin-Resistance (TIR) domain family protein)
- GC1
- NOGC1 (flavin containing monooxygenase FMO GS-OX-like protein)
- PEPR1 (PEP1 receptor 1)
- PSKR1 (phytosulfokin receptor 1)
- WAKL10 (WALL ASSOCIATED KINASE (WAK)-LIKE 10)

GO term: cyclic nucleotide metabolic process
The chemical reactions and pathways involving a cyclic nucleotide, a nucleotide in which the phosphate group is in diester linkage to two positions on the sugar residue.
Identifier: GO:0009187
Synonyms: cyclic nucleotide metabolism
Parent terms: is a nucleotide metabolic process
Child terms with annotated genes: cyclic nucleotide biosynthetic process (6); cyclic purine nucleotide metabolic process (6)
